Disease: ferro-cerebro-cutaneous syndrome
Species: Homo sapiens
Database: GenCC gene-disease validity submissions
Identifier: MONDO:0018346

Genes (1):
- PIGA (phosphatidylinositol glycan anchor biosynthesis class A): supportive (x-linked, Orphanet) PMID:24259288
